Organism: Homo sapiens
Source: Harmonizome dataset HMDB Metabolites of Enzymes
Set type: metabolite
Association: protein-metabolite associations by manual literature curation
Measurement: association by literature curation

Genes (34):
- P4HB (prolyl 4-hydroxylase subunit beta)
- APOE (apolipoprotein E)
- MOGAT1 (monoacylglycerol O-acyltransferase 1)
- LIPG (lipase G, endothelial type)
- CPT2 (carnitine palmitoyltransferase 2)
- APOA4 (apolipoprotein A4)
- APOB (apolipoprotein B)
- MGLL (monoglyceride lipase)
- DGAT2 (diacylglycerol O-acyltransferase 2)
- LIPC (lipase C, hepatic type)
- CD36 (CD36 molecule (CD36 blood group))
- LPL (lipoprotein lipase)
- SLC27A1 (solute carrier family 27 member 1)
- APOA5 (apolipoprotein A5)
- MOGAT3 (monoacylglycerol O-acyltransferase 3)
- LIPE (lipase E, hormone sensitive type)
- DGAT1 (diacylglycerol O-acyltransferase 1)
- APOA1 (apolipoprotein A1)
- CPT1A (carnitine palmitoyltransferase 1A)
- CETP (cholesteryl ester transfer protein)
- CES1 (carboxylesterase 1)
- PNLIPRP2 (pancreatic lipase related protein 2 (gene/pseudogene))
- PNPLA3 (patatin like domain 3, 1-acylglycerol-3-phosphate O-acyltransferase)
- PNLIPRP1 (pancreatic lipase related protein 1)
- PNPLA4 (patatin like domain 4, phospholipase and triacylglycerol lipase)
- CPT1B (carnitine palmitoyltransferase 1B)
- MOGAT2 (monoacylglycerol O-acyltransferase 2)
- LIPF (lipase F, gastric type)
- CEL (carboxyl ester lipase)
- APOC3 (apolipoprotein C3)
- PLB1 (phospholipase B1)
- LIPA (lipase A, lysosomal acid type)
- PNLIP (pancreatic lipase)
- MTTP (microsomal triglyceride transfer protein)

Gene set: TG(20:5(5Z,8Z,11Z,14Z,17Z)/22:5(7Z,10Z,13Z,16Z,19Z)/22:6(4Z,7Z,10Z,13Z,16Z,19Z))
Link: http://www.hmdb.ca/metabolites/HMDB55795
